Organism: Homo sapiens
Source: miEAA, miRTarBase mature

microRNAs (6):
- hsa-miR-6864-3p
- hsa-miR-6818-5p
- hsa-miR-873-3p
- hsa-miR-574-5p
- hsa-miR-3672
- hsa-miR-6867-5p

microRNA set: NKAPL
